Organism: Homo sapiens
Source: Enrichr library PFOCR Pathways 2023
Set type: genes read from a pathway figure of a published paper
Resource: https://pfocr.wikipathways.org/

Genes (9):
- RHO (rhodopsin)
- BCL2 (BCL2 apoptosis regulator)
- P2RY8 (P2Y receptor family member 8)
- EZH2 (enhancer of zeste 2 polycomb repressive complex 2 subunit)
- S1PR2 (sphingosine-1-phosphate receptor 2)
- BCL6 (BCL6 transcription repressor)
- PTEN (phosphatase and tensin homolog)
- CD2 (CD2 molecule)
- CD58 (CD58 molecule)

Gene list: PMC4676894 F2
Study: PMC4676894
